microRNA set: Herpes simplex virus 1 infection
Species: Gallus gallus
Database: miEAA, KEGG mature

microRNAs (3):
- gga-miR-16-5p
- gga-miR-2131-5p
- gga-miR-34b-5p
